Synaptic term: regulation of synapse disassembly
Species: Homo sapiens
Database: SynGO expert annotations, shown on human orthologs
Identifier: GO:1905806
Parent terms: under synapse disassembly

Genes annotated directly (11):
- ITGB1 (integrin subunit beta 1): (Intact tissue, RNAi / shRNA, Whole-cell patch clamp) PMID 24831527
- PLXNC1 (plexin C1): (Intact tissue, RNAi / shRNA, Whole-cell patch clamp) PMID 24831527
- CD47 (CD47 molecule): (Intact tissue, Genetic transformation, Antibody, Western blot, Biochemical fractionation, Fluorescence in situ hybridization, Confocal) PMID 30308165
- CDK5 (cyclin dependent kinase 5): (Intact tissue, Cultured neurons, RNAi / shRNA, Antagonist / agonist, Confocal) PMID 17143272
- SARM1 (sterile alpha and TIR motif containing 1): (Cultured neurons, Intact tissue, Genetic transformation, Confocal) PMID 22678360
- SKP1 (S-phase kinase associated protein 1): (Intact tissue, RNAi / shRNA, Over-expression, Confocal) PMID 17626846
- C1QL1 (complement C1q like 1): (Intact tissue, Genetic transformation, RNAi / shRNA, Antibody, Confocal, Whole-cell patch clamp) PMID 25611509
- ADGRB3 (adhesion G protein-coupled receptor B3): (Intact tissue, Genetic transformation, Over-expression, Antibody, Confocal, Whole-cell patch clamp) PMID 25611509
- NGEF (neuronal guanine nucleotide exchange factor): (Intact tissue, Cultured neurons, Non-neuronal tissue, Genetic transformation, Over-expression, Confocal, Western blot) PMID 17143272
- EPHA4 (EPH receptor A4): (Intact tissue, Cultured neurons, Non-neuronal tissue, RNAi / shRNA, Over-expression, Antagonist / agonist, Confocal, Western blot) PMID 17143272
- VANGL2 (VANGL planar cell polarity protein 2): (Intact tissue, Antibody, Genetic transformation, Confocal) PMID 34407949
